# agammaglobulinemia 10

Organism: Homo sapiens
Source: Alliance of Genome Resources disease annotations
Evidence codes: IAGP association of genotype and phenotype

An agammaglobulinemia that is characterized by early-childhood onset of recurrent viral and bacterial infections affecting various organ systems, particularly the sinopulmonary system, and that has material basis in heterozygous mutation in the SPI1 gene on chromosome 11p11.

Associated genes (1):
- SPI1 (Spi-1 proto-oncogene): implicated, IAGP

Identifier: DOID:0081142
Synonyms: agammaglobulinemia 10, autosomal dominant; agammaglobulinemia, autosomal dominant, due to SPI1 defect; AGM10
Parent terms: is a autosomal dominant disease; is a agammaglobulinemia
